# MP_TRUNCATED_NOTOCHORD

Organism: Mus musculus
Source: MSigDB 2026.2.Mm, Mammalian Phenotype Ontology

notochord morphology that terminates abruptly as if having an end or point cut off

Members (5):
Wnt3a Dact1 Nodal Gt(ROSA)26Sor Noto

Exact source: MP:0004714
